Organism: Homo sapiens
Source: Harmonizome dataset Pathway Commons Protein-Protein Interactions
Set type: interacting protein
Association: protein-protein associations from low-throughput or high-throughput protein-protein interaction data
Measurement: association by data aggregation

Genes (1):
TRIM27

Gene set: MAGEL2
melanoma antigen family L2. Prader-Willi syndrome (PWS) is caused by the loss of expression of imprinted genes in chromosome 15q11-q13 region. Affected individuals exhibit neonatal hypotonia, developmental delay, and childhood-onset obesity. Necdin (NDN), a gene involved in the terminal differentiation of neurons, localizes to this region of the genome and has been implicated as one of the genes responsible for the etiology of PWS. This gene is structurally similar to NDN, is also localized to the PWS chromosomal region, and is paternally imprinted, suggesting a possible role for it in PWS. [provided by RefSeq, Oct 2010] (NCBI Entrez Gene Database, 54551)
Link: http://www.ncbi.nlm.nih.gov/gene/54551
